negative regulation of type II interferon-mediated signaling pathway
Danio rerio, Gene Ontology annotations

Any process that decreases the rate, frequency or extent of an interferon-gamma-mediated signaling pathway.

Identifier: GO:0060336
Synonyms: negative regulation of immune interferon-mediated signaling pathway; negative regulation of interferon-gamma-mediated signalling pathway
Parent terms: is a negative regulation of cytokine-mediated signaling pathway; is a negative regulation of response to type II interferon; is a regulation of type II interferon-mediated signaling pathway
Regulates: negatively regulates type II interferon-mediated signaling pathway
Aspect: biological process
Evidence codes: IBA biological aspect of ancestor; ISS sequence or structural similarity

Genes annotated directly (2):
- parp14rs1 (poly(ADP-ribose) polymerase family member 14-related sequence 1): involved in, IBA
- otop1 (otopetrin 1): involved in, ISS
